cotranslational protein targeting to membrane (GO:0006613)
Mus musculus, miEAA, GO Annotations indirect mature

microRNAs (8):
mmu-miR-19b-3p mmu-miR-301b-3p mmu-miR-3074-5p mmu-miR-30e-5p mmu-miR-3113-5p mmu-miR-5123 mmu-miR-691 mmu-miR-9-5p
